spliceosomal complex assembly
Danio rerio, ZFIN single-gene phenotypes, by affected structure or process

The aggregation, arrangement and bonding together of a spliceosomal complex, a ribonucleoprotein apparatus that catalyzes nuclear mRNA splicing via transesterification reactions.

Identifier: GO:0000245
Parent terms: is a protein-RNA complex assembly; part of mRNA splicing, via spliceosome
Child terms with annotated genes: mRNA splice site recognition (3)
Aspect: biological process

Genes whose perturbation gives this phenotype (1):
- sart3 (spliceosome associated factor 3, U4/U6 recycling protein): (disrupted) sart3<cz3/cz3> (AB) ZDB-PUB-070413-2

Further genes annotated to more specific terms (3):
rbmx2 snip1 bud13
